protein serine/threonine kinase inhibitor activity
Gallus gallus, Gene Ontology annotations

Binds to and stops, prevents or reduces the activity of a protein serine/threonine kinase.

Identifier: GO:0030291
Parent terms: is a protein kinase inhibitor activity
Child terms with annotated genes: cyclin-dependent protein serine/threonine kinase inhibitor activity (8); cAMP-dependent protein kinase inhibitor activity (8); protein kinase C inhibitor activity (1); calcium-dependent protein kinase inhibitor activity (2)
Aspect: molecular function
Evidence codes: IBA biological aspect of ancestor; IEA electronic annotation

Genes annotated directly (6):
- DEPTOR (DEP domain containing MTOR-interacting protein): enables, IBA; IEA
- FAM212A (family with sequence similarity 212 member A): enables, IEA; IBA
- INKA2 (inka box actin regulator 2): enables, IEA; IBA
- LOC419242 (DEP domain containing MTOR-interacting protein): enables, IBA
- PREX1 (phosphatidylinositol-3,4,5-trisphosphate dependent Rac exchange factor 1): enables, IBA
- PREX2 (phosphatidylinositol-3,4,5-trisphosphate dependent Rac exchange factor 2): enables, IBA

Genes annotated directly: enables, IEA (12):
LRP6, SPRED1, CIB1, HTRA2, CIT, SPRY2, PRKAR1A, RACK1, RPTOR, PPEF2, HSPA5, ATAD3B

Further genes annotated to more specific terms (17):
- A0A8V0YBG2
- ANKRD42 (ankyrin repeat domain 42)
- CAMK2N1 (calcium/calmodulin dependent protein kinase II inhibitor 1)
- CDKN1A (cyclin dependent kinase inhibitor 1A)
- CDKN1B (cyclin dependent kinase inhibitor 1B)
- CDKN1C (cyclin dependent kinase inhibitor 1C)
- CDKN2B (cyclin dependent kinase inhibitor 2B)
- HEXIM1 (hexamethylene bisacetamide inducible 1)
- HSPB1 (heat shock protein family B (small) member 1)
- KAT2B (lysine acetyltransferase 2B)
- LOC101751545 (cyclin-dependent kinase inhibitor 1-like)
- PKIA (protein kinase (cAMP-dependent, catalytic) inhibitor alpha)
- PKIB (protein kinase (cAMP-dependent, catalytic) inhibitor beta)
- PKIG (protein kinase (cAMP-dependent, catalytic) inhibitor gamma)
- PRKAG2 (protein kinase AMP-activated non-catalytic subunit gamma 2)
- PRKAR2A (protein kinase cAMP-dependent type II regulatory subunit alpha)
- PRKAR2B (protein kinase cAMP-dependent type II regulatory subunit beta)
